Organism: Saccharomyces cerevisiae
Source: YeastEnrichr library KEGG 2019
Set type: genes taking part in a curated pathway

Genes (71):
ACP1, ATP1, ATP14, ATP15, ATP16, ATP17, ATP18, ATP19, ATP2, ATP20, ATP3, ATP4, ATP5, ATP6, ATP7, ATP8, BI2, BI3, BI4, COB, COR1, COX1, COX10, COX11, COX12,
COX13, COX15, COX17, COX2, COX3, COX4, COX5A, COX5B, COX6, COX7, COX8, COX9, CYT1, IPP1, OLI1, PMA1, PMA2, PPA2, QCR10, QCR2, QCR6, QCR7, QCR8, QCR9, RIP1,
SDH1, SDH2, SDH3, SDH4, SHH3, SHH4, STV1, TIM11, VMA1, VMA10, VMA11, VMA13, VMA16, VMA2, VMA3, VMA4, VMA5, VMA6, VMA7, VMA8, VPH1

Set: Oxidative phosphorylation
